synapse maturation
Danio rerio, ZFIN single-gene phenotypes, by affected structure or process

The process that organizes a synapse so that it attains its fully functional state. Synaptic maturation plays a critical role in the establishment of effective synaptic connections in early development.

Identifier: GO:0060074
Synonyms: synaptic maturation
Parent terms: is a developmental maturation; is a synapse organization; part of nervous system development
Aspect: biological process

Genes whose perturbation gives this phenotype (1):
- prkcg (protein kinase C, gamma): (disrupted) WT + MO1-prkcg ZDB-PUB-100614-18
